Organism: Homo sapiens
Source: Enrichr library Orphanet Augmented 2021
Set type: genes associated with a disease
Resource: http://www.orphadata.org/

Genes (100):
SP100 LSP1 SHFL ITGB7 EVI2B OASL CYTH4 ITGB2 PHF11 CASP4 IRF1 SP140L IL10RB CARD16 IKBKE BTN3A3 TYMP DTX3L SRGN MR1 TLR1 NLRC5 OAS1 PSMB9 UBA7
GBP5 TRIM34 ISG20 IRF2 GBP1 TNFAIP3 FCMR ADGRE5 TAP2 SAMD9L MVP IFIH1 APOL3 GBP2 TAPBP TAP1 ERAP2 SQOR IRF9 SAMD9 GSDMD STX11 TNFRSF14 RTP4 IFI35
SELPLG IL2RG CASP1 LGALS9 APOL6 MLKL BTN3A2 RIPK3 BTN3A1 APOBEC3G FLT3LG OAS3 SP140 CTSS APOL1 RASSF5 B2M S1PR4 GBP3 APOL2 ARHGDIB TRIM38 TCIRG1 IFIT3 PARP10
LTB TRIM21 PARP12 PSMB10 TRADD PLAAT4 IFI30 CASP8 TAPBPL DHX58 IL15RA NMI TNFSF10 GIMAP2 SLAMF7 PSMB8 SP110 DENND2D OAS2 RAC2 BIRC3 PSME1 PARP14 VSIR PARP9

Gene list: Immunodeficiency by defective expression of MHC class I ORPHA:34592
